Organism: Homo sapiens
Source: DIANA-TarBase v9

Targets supported by qCLASH (1):
CAMSAP3

microRNA: hsa-miR-6765-5p
